# CEFMETAZOLE SODIUM

Organism: Homo sapiens
Source: DSigDB
Evidence: approved drug, PubChem bioassay activity

Targets (6):
- DNMT1 (DNA methyltransferase 1)
- GLS (glutaminase): Potency 11.2202 uM
- POLH (DNA polymerase eta): Potency 2.2387 uM
- FGF22 (fibroblast growth factor 22)
- UHRF1 (ubiquitin like with PHD and ring finger domains 1)
- CTDSP1 (CTD small phosphatase 1)
